Gene list: Dilated cardiomyopathy
Species: Homo sapiens
Database: Enrichr library Rare Diseases GeneRIF ARCHS4 Predictions
Set type: genes associated with a disease
Resource: https://www.ncbi.nlm.nih.gov/gene/about-generif

Genes (200):
PKP2, MYH2, MYO18A, FXYD1, TMEM38A, HSPB8, CMYA5, MYOT, SHISA4, SCN5A, S100A1, LIMS2, TNNT2, SMYD1, TNNI2, LDHD, TRIM63, MYOZ1, TNNT1, MYL3, C10orf71, TRDN, AMPD1, CASQ2, RP11-766F14.2,
TMOD4, GYS1, PEBP4, ADSS1, NEBL, SH3BGR, CKMT2, ADCY5, PROB1, MYOZ2, NPY6RP, SMCO1, TRIM54, JPH2, TACC2, SH3RF2, SVIL, MYADML2, RPL7P3, CTNNA3, KLHL31, POPDC1, CAVIN4, SYNPO2L, AC013461.1,
MYOM1, USP13, LAMA2, KLHL38, MB, TPM2, SLC25A4, NMRK2, LRRC39, CASQ1, PLPP7, OBSCN, SGCG, DES, ACTN2, HHATL, NT5C1A, MYBPC2, MYOM3, KIF13A, SCN4A, MLIP, RYR1, POPDC2, SGCA,
PRKACA, SAMD4A, PALM2AKAP2, PTP4A3, MYBPC3, TECRL, AGL, MYL1, ATP2A2, ASB2, ALPK2, MYL4, ZBTB47, PGAM2, SLN, MYBPC1, NRAP, TNNI3, UNC45B, MFN2, SPEG, APOBEC2, PDLIM3, PPP1R3C, MYOM2,
TXLNB, PGM5, XIRP2, MYZAP, HJV, LDB3, ALPK3, ANKRD2, DHRS7C, HSPB7, TNS1, PPP1R12B, HSPB6, MYLK2, FBXO40, SORBS1, TNNI1, DCAF6, KLHL41, PDE4DIP, RPL3L, HSPB3, XIRP1, COQ8A, CORO6,
FHL1, CH17-472G23.4, TNNC1, ASB10, PERM1, ACO2, SMTNL2, FHL2, FYCO1, LMOD2, ADPRHL1, RYR2, KLHL40, ENO3, OGDH, TRIP10, WI2-1896O14.1, CACNA1S, TNNC2, MYPN, PLN, TCAP, SYNPO, MAP4, GPD1L,
CA3, SMPX, PYGM, FHL3, ITGA7, CAND2, SLC41A1, TNNT3, PRSS42P, HSPB2-C11orf52, STAC3, ATP2A1, CLIC5, FITM1, RRAD, PPP1R3A, COX6A2, PGM1, SMTNL1, SNTA1, SYNM, FABP3, STYXL2, ANKRD23, KIF1C,
ANKRD1, PDLIM5, HRC, CSRP3, FHOD3, ACTA1, MAPKAPK2, TTN, CKM, MYH7, YBX3, LRRC14B, MYO18B, SRL, PACSIN3, RBM24, MYF6, OPTN, NEXN, NFE2L1, ASB11, LRRC2, RHOQ, TCEA3, SYPL2
